Relations of Homo sapiens ATP5PD in curated interaction databases, through Pathway Commons

ATP5PD interacts with AAR2 (BioGRID) [PMID 28515276]; ACAD9 (IntAct/BioGRID) [PMID 23260140, 32877691]; ACKR3 (IntAct/BioGRID) [PMID 26496610]; ACTB (BioGRID) [PMID 31536960]; ADCK1 (BioGRID) [PMID 27499296]; AIFM1 (IntAct/BioGRID) [PMID 29568061]; APOOL (BioGRID) [PMID 27499296]; APP (BioGRID) [PMID 21832049]; ARHGAP19 (BioGRID) [PMID 32203420]; ARHGEF15 (BioGRID) [PMID 32203420]; ATP5F1A (IntAct/BioGRID) [PMID 19688755, 23260140, 26344197, 27499296, 31536960]; ATP5F1B (IntAct/BioGRID) [PMID 19688755, 23260140, 26344197, 28514442, 30021884, 33961781]; ATP5F1C (IntAct/BioGRID) [PMID 19688755, 23260140, 33961781]; ATP5F1D (IntAct/BioGRID) [PMID 19688755, 23260140, 26344197, 28514442, 33961781]; ATP5IF1 (BioGRID) [PMID 33961781]; ATP5ME (IntAct/BioGRID) [PMID 19688755, 26344197, 31536960, 33961781]; ATP5MF (IntAct) [PMID 19688755]; ATP5MG (IntAct/BioGRID) [PMID 19688755, 23260140, 26344197, 31536960]; ATP5PB (IntAct/BioGRID) [PMID 19688755, 23260140, 26186194, 26344197, 28514442, 30021884 and 2 more]; ATP5PF (IntAct/BioGRID) [PMID 19688755, 30021884, 31536960, 33961781]; ATP5PO (IntAct/BioGRID) [PMID 22939629, 23260140, 26344197, 31536960]; AUH (BioGRID) [PMID 32877691]; AURKAIP1 (IntAct/BioGRID) [PMID 29568061]; B4GALT3 (BioGRID) [PMID 33961781]; BCAP31 (BioGRID) [PMID 31536960].
ATP5PD interacts with BLK (IntAct/BioGRID) [PMID 25852190]; BRD1 (IntAct/BioGRID) [PMID 30021884]; BRD3 (BioGRID) [PMID 30554943]; C15orf48 (BioGRID) [PMID 27499296]; C1QBP (BioGRID) [PMID 32877691]; C8orf82 (BioGRID) [PMID 32877691]; CALCOCO2 (BioGRID) [PMID 33545068]; CANX (IntAct/BioGRID) [PMID 29568061]; CAV2 (IntAct/BioGRID) [PMID 31980649]; CCDC8 (BioGRID) [PMID 24711643]; CCDC90B (BioGRID) [PMID 32877691]; CDC42 (BioGRID) [PMID 31478661]; CENPA (IntAct/BioGRID) [PMID 26496610]; CFTR (IntAct/BioGRID) [PMID 26618866]; CHCHD10 (BioGRID) [PMID 27499296]; CHCHD2 (BioGRID) [PMID 26344197, 27499296]; CISD1 (BioGRID) [PMID 26344197]; CISD3 (BioGRID) [PMID 27499296]; CIT (BioGRID) [PMID 31586073]; COA3 (BioGRID) [PMID 31536960]; COQ8A (IntAct/BioGRID) [PMID 32707033]; COQ8B (BioGRID) [PMID 27499296]; COQ9 (BioGRID) [PMID 27499296]; COX15 (IntAct/BioGRID) [PMID 29128334]; COX4I1 (BioGRID) [PMID 31536960].
ATP5PD interacts with COX5A (BioGRID) [PMID 31536960]; COX6C (BioGRID) [PMID 31536960]; COX7C (BioGRID) [PMID 31536960]; CS (BioGRID) [PMID 32877691]; CYB5A (BioGRID) [PMID 31536960]; CYC1 (BioGRID) [PMID 26344197]; DKK3 (IntAct/BioGRID) [PMID 28514442, 33961781]; DMAC2L (IntAct) [PMID 19688755]; DNAJA3 (BioGRID) [PMID 33957083]; DNAJB11 (BioGRID) [PMID 33957083]; DNAJB9 (BioGRID) [PMID 33957083]; DNAJC28 (BioGRID) [PMID 33957083]; DNM1L (IntAct) [PMID 30914652]; DPP4 (BioGRID) [PMID 34709727]; DSTN (IntAct/BioGRID) [PMID 30021884]; ECSIT (IntAct) [PMID 23260140]; EFTUD2 (BioGRID) [PMID 28515276]; ESR1 (IntAct/BioGRID) [PMID 31527615]; EXD2 (BioGRID) [PMID 32877691]; EXOC4 (BioGRID) [PMID 24981860]; FAM136A (BioGRID) [PMID 27499296]; FASTKD2 (BioGRID) [PMID 32877691]; FASTKD5 (BioGRID) [PMID 32877691]; FBXW4 (BioGRID) [PMID 23658844]; FBXW7 (BioGRID/HPRD) [PMID 16169070, 33658012].
ATP5PD interacts with FDFT1 (HPRD) [PMID 16169070]; FMC1 (BioGRID) [PMID 27499296]; FOXRED1 (IntAct) [PMID 23260140]; G3BP1 (IntAct) [PMID 34901782]; GATD3 (BioGRID) [PMID 32877691]; GET4 (IntAct/HPRD) [PMID 16169070]; GFM1 (BioGRID) [PMID 32877691]; GFM2 (BioGRID) [PMID 32877691]; GPR35 (BioGRID) [PMID 33961781]; H4C1 (BioGRID) [PMID 30804502]; H4C11 (BioGRID) [PMID 30804502]; H4C12 (BioGRID) [PMID 30804502]; H4C13 (BioGRID) [PMID 30804502]; H4C14 (BioGRID) [PMID 30804502]; H4C15 (BioGRID) [PMID 30804502]; H4C16 (BioGRID) [PMID 30804502]; H4C2 (BioGRID) [PMID 30804502]; H4C3 (BioGRID) [PMID 30804502]; H4C4 (BioGRID) [PMID 30804502]; H4C5 (BioGRID) [PMID 30804502]; H4C6 (BioGRID) [PMID 30804502]; H4C8 (BioGRID) [PMID 30804502]; H4C9 (BioGRID) [PMID 30804502]; HADHA (IntAct/BioGRID) [PMID 30021884]; HAUS8 (IntAct/BioGRID) [PMID 24981860].
ATP5PD interacts with HEXIM1 (BioGRID) [PMID 29845934]; HINT2 (BioGRID) [PMID 32877691]; HSCB (BioGRID) [PMID 33957083]; HSPA1A (BioGRID) [PMID 32687490]; HSPA1B (BioGRID) [PMID 32687490]; HSPA5 (BioGRID) [PMID 31536960, 33957083, 36042349]; HSPA7 (BioGRID) [PMID 32687490]; HSPD1 (IntAct/BioGRID) [PMID 29568061]; HTR1B (BioGRID) [PMID 33961781]; IFITM3 (IntAct/BioGRID) [PMID 30833792]; KIF20A (BioGRID) [PMID 31586073]; KLF16 (IntAct/BioGRID) [PMID 35140242]; LARP7 (BioGRID) [PMID 29845934]; LONP1 (BioGRID) [PMID 32877691]; LPP (HPRD) [PMID 16169070]; MAIP1 (BioGRID) [PMID 27499296]; MAP1LC3B (BioGRID) [PMID 33545068]; MAP2K7 (IntAct/BioGRID) [PMID 32707033]; MAPK6 (IntAct/BioGRID) [PMID 26972000]; MAPT (IntAct) [PMID 35063084]; MCUB (BioGRID) [PMID 32877691]; MCUR1 (BioGRID) [PMID 32877691]; MDH2 (BioGRID) [PMID 32877691]; MED4 (IntAct/BioGRID) [PMID 25281560]; METTL17 (BioGRID) [PMID 32877691].
ATP5PD interacts with MGST3 (IntAct/BioGRID) [PMID 29568061]; MRM1 (BioGRID) [PMID 29568061]; MRPL11 (BioGRID) [PMID 32877691]; MRPL58 (IntAct/BioGRID) [PMID 20186120, 32877691]; MRPS26 (BioGRID) [PMID 32877691]; MRRF (BioGRID) [PMID 32877691]; MT-ATP6 (IntAct) [PMID 23260140]; MTCH2 (BioGRID) [PMID 31536960]; MTERF3 (BioGRID) [PMID 32877691]; MTG2 (BioGRID) [PMID 32877691]; MTIF2 (BioGRID) [PMID 32877691]; MTIF3 (BioGRID) [PMID 32877691]; MTNAP1 (BioGRID) [PMID 32877691]; MTRES1 (BioGRID) [PMID 32877691]; MYCN (BioGRID) [PMID 35013218]; MYO9A (IntAct/BioGRID) [PMID 32203420]; NDUFA12 (BioGRID) [PMID 22939629]; NDUFA4 (BioGRID) [PMID 27499296]; NDUFA5 (BioGRID) [PMID 31536960]; NDUFA7 (BioGRID) [PMID 31536960]; NDUFAF8 (BioGRID) [PMID 27499296]; NDUFB1 (BioGRID) [PMID 31536960]; NDUFB10 (BioGRID) [PMID 31536960]; NDUFB9 (BioGRID) [PMID 31536960]; NDUFS3 (BioGRID) [PMID 27499296].
ATP5PD interacts with NIPSNAP1 (BioGRID) [PMID 31536960]; NIPSNAP2 (BioGRID) [PMID 31536960]; NR3C1 (BioGRID) [PMID 31182584]; NVL (BioGRID) [PMID 35271311]; OCIAD1 (BioGRID) [PMID 27499296]; OGDH (BioGRID) [PMID 26344197]; OPRL1 (BioGRID) [PMID 33961781]; P2RY1 (BioGRID) [PMID 33961781]; P2RY12 (IntAct/BioGRID) [PMID 28514442]; P2RY6 (IntAct/BioGRID) [PMID 30833792]; PAK5 (BioGRID) [PMID 27499296]; PDHA1 (IntAct/BioGRID) [PMID 29128334]; PDIA3 (BioGRID) [PMID 26344197]; PDK1 (IntAct/BioGRID) [PMID 29568061]; PHB1 (BioGRID) [PMID 27025967, 31536960]; PHB2 (BioGRID) [PMID 31536960]; PJA2 (BioGRID) [PMID 35918402]; PLEKHA4 (BioGRID) [PMID 31091453]; PLGRKT (IntAct) [PMID 29568061]; PMPCA (BioGRID) [PMID 32877691]; PMPCB (BioGRID) [PMID 32877691]; POMK (IntAct/BioGRID) [PMID 32707033]; PRDM16 (BioGRID) [PMID 30462309]; PTPMT1 (BioGRID) [PMID 27499296]; PTPN5 (IntAct/BioGRID) [PMID 27880917, 28675297].
ATP5PD interacts with PTRH2 (BioGRID) [PMID 29568061]; RAB1A (BioGRID) [PMID 26344197]; RER1 (BioGRID) [PMID 26344197]; RETREG2 (IntAct/BioGRID) [PMID 26496610]; RIN3 (IntAct/BioGRID) [PMID 32552912]; RPS6KA5 (IntAct/BioGRID) [PMID 32707033]; RPUSD4 (BioGRID) [PMID 32877691]; SCN2A (IntAct/BioGRID) [PMID 30021884]; SCN3A (IntAct/BioGRID) [PMID 30021884]; SDHA (IntAct/BioGRID) [PMID 29128334]; SEC63 (BioGRID) [PMID 33957083]; SGCZ (BioGRID) [PMID 33961781]; SLC15A3 (IntAct/BioGRID) [PMID 30833792]; SLC15A4 (IntAct) [PMID 32433612]; SLC16A11 (IntAct) [PMID 28666119]; SLC25A24 (BioGRID) [PMID 31536960]; SLC36A1 (IntAct) [PMID 25561175]; SLC38A1 (IntAct) [PMID 25561175]; SLC38A2 (IntAct) [PMID 25561175]; SLC38A9 (IntAct) [PMID 25561175]; SQSTM1 (BioGRID) [PMID 30581152]; SSBP1 (BioGRID) [PMID 32877691]; STK4 (BioGRID) [PMID 35271311]; STOM (IntAct/BioGRID) [PMID 27173435, 31536960]; STOML2 (BioGRID) [PMID 22939629].
ATP5PD interacts with SURF1 (BioGRID) [PMID 32877691]; SWSAP1 (IntAct) [PMID 31665741]; TACO1 (BioGRID) [PMID 32877691]; TACR1 (IntAct/BioGRID) [PMID 28514442]; TAX1BP1 (BioGRID) [PMID 33545068]; TBK1 (BioGRID) [PMID 37506885]; TBRG4 (BioGRID) [PMID 32877691]; TFAM (BioGRID) [PMID 32877691]; TFG (IntAct/BioGRID) [PMID 26496610]; TGOLN2 (BioGRID) [PMID 35696571]; TM9SF4 (IntAct/BioGRID) [PMID 26496610]; TMEM63B (IntAct/BioGRID) [PMID 26496610]; TMEM70 (BioGRID) [PMID 32877691]; TNIP2 (BioGRID) [PMID 27609421]; TOMM20 (IntAct/BioGRID) [PMID 29568061]; TOMM22 (IntAct/BioGRID) [PMID 29568061]; TRIM67 (BioGRID) [PMID 36215168]; TRMT61B (IntAct/BioGRID) [PMID 29568061]; TRUB2 (BioGRID) [PMID 32877691]; TSFM (BioGRID) [PMID 32877691]; TSNAX (IntAct/BioGRID) [PMID 26496610]; TSSK1B (IntAct/BioGRID) [PMID 32707033]; TUFM (BioGRID) [PMID 32877691]; UBC (BioGRID) [PMID 28190767]; UBE2O (BioGRID) [PMID 36273042].
ATP5PD interacts with UBL4A (BioGRID) [PMID 23246001]; ULK1 (IntAct/BioGRID) [PMID 32707033]; UNC93B1 (IntAct/BioGRID) [PMID 30833792]; UQCRB (BioGRID) [PMID 31536960]; UQCRQ (BioGRID) [PMID 22939629]; USF1 (IntAct/BioGRID) [PMID 26496610]; VAPB (BioGRID) [PMID 31536960]; VDAC1 (IntAct/BioGRID) [PMID 23260140, 29128334]; VDAC2 (IntAct) [PMID 23260140]; VDAC3 (IntAct/BioGRID) [PMID 23260140, 26344197]; VIRMA (BioGRID) [PMID 29507755]; WDR5 (BioGRID) [PMID 33022573]; YWHAG (HPRD) [PMID 15324660]; ZFYVE27 (IntAct/BioGRID) [PMID 28514442]; ZNF598 (BioGRID) [PMID 28685749]; ZRANB1 (BioGRID) [PMID 35944360].
ATP5PD is in a complex with ATP5F1A (IntAct/CORUM) [PMID 12110673, 14681455, 25938092, 26297831]; ATP5F1B (IntAct/CORUM) [PMID 12110673, 14681455, 25938092, 26297831]; ATP5F1C (IntAct/CORUM) [PMID 12110673, 14681455, 25938092, 26297831]; ATP5F1D (IntAct/CORUM) [PMID 12110673, 14681455, 25938092, 26297831]; ATP5F1E (IntAct/CORUM) [PMID 12110673, 14681455, 25938092, 26297831]; ATP5F1EP2 (IntAct) [PMID 14681455, 25938092, 26297831]; ATP5IF1 (CORUM) [PMID 12110673]; ATP5MC1 (IntAct/CORUM) [PMID 12110673, 14681455, 25938092, 26297831]; ATP5MC2 (IntAct) [PMID 14681455, 25938092, 26297831]; ATP5MC3 (IntAct) [PMID 14681455, 25938092, 26297831]; ATP5ME (IntAct/CORUM) [PMID 12110673, 14681455, 25938092, 26297831]; ATP5MF (IntAct/CORUM) [PMID 12110673, 14681455, 25938092, 26297831]; ATP5MG (IntAct/CORUM) [PMID 12110673, 14681455, 25938092, 26297831]; ATP5MGL (IntAct) [PMID 14681455, 25938092, 26297831]; ATP5MJ (IntAct) [PMID 14681455, 25938092, 26297831]; ATP5MK (IntAct) [PMID 14681455, 25938092, 26297831]; ATP5PB (IntAct/CORUM) [PMID 12110673, 14681455, 25938092, 26297831]; ATP5PF (IntAct/CORUM) [PMID 12110673, 14681455, 25938092, 26297831]; ATP5PO (IntAct/CORUM) [PMID 12110673, 14681455, 25938092, 26297831]; MT-ATP6 (IntAct/CORUM) [PMID 12110673, 14681455, 25938092, 26297831]; MT-ATP8 (IntAct/CORUM) [PMID 12110673, 14681455, 25938092, 26297831].